# regulation of gene expression (GO:0010468)

Organism: Rattus norvegicus
Source: miEAA, GO Annotations indirect mature

microRNAs (37):
rno-let-7a-5p, rno-miR-1-3p, rno-miR-101a-3p, rno-miR-128-3p, rno-miR-129-5p, rno-miR-132-3p, rno-miR-133a-3p, rno-miR-133b-3p, rno-miR-139-5p, rno-miR-141-3p, rno-miR-145-5p, rno-miR-15b-5p, rno-miR-16-5p, rno-miR-182, rno-miR-18a-5p, rno-miR-195-5p, rno-miR-200a-3p, rno-miR-206-3p, rno-miR-210-3p, rno-miR-214-3p, rno-miR-23a-3p, rno-miR-27a-3p, rno-miR-27a-5p, rno-miR-290, rno-miR-29a-3p,
rno-miR-30a-5p, rno-miR-31a-5p, rno-miR-320-3p, rno-miR-338-3p, rno-miR-34a-3p, rno-miR-34a-5p, rno-miR-350, rno-miR-433-3p, rno-miR-499-5p, rno-miR-503-5p, rno-miR-96-5p, rno-miR-9a-5p
